Organism: Homo sapiens
Source: miEAA, miRPathDB KEGG mature

microRNAs (14):
hsa-miR-200b-3p, hsa-miR-4320, hsa-miR-199a-5p, hsa-miR-125a-5p, hsa-miR-203a-3p, hsa-miR-451a, hsa-miR-452-5p, hsa-miR-19a-3p, hsa-miR-892b, hsa-miR-208b-3p, hsa-miR-296-5p, hsa-miR-146a-5p, hsa-miR-3134, hsa-miR-34a-5p

microRNA set: RIG-I-like receptor signaling pathway
